Organism: Homo sapiens
Source: Enrichr library DepMap WG CRISPR Screens Broad CellLines 2019
Set type: genes whose CRISPR knockout reduces the fitness of a cancer cell line
Resource: https://depmap.org/

Genes (331):
LIG3, PGM3, TRMT10C, TMEM127, NIPBL, CIT, EIF3J, PRSS50, CYFIP1, NBPF15, PFAS, OR2B2, GNG3, OR1E2, TMEM97, NISCH, MTHFD1, SP1, NEMF, LIMS1, FBXO47, TEAD4, MRPL37, SCAF8, ADSS2,
H2BC15, EXTL2, ATP5PO, COX4I1, GPR179, PI4KB, ATXN7L3, SLC12A7, DARS2, KLF5, VPS39, C8orf33, MEX3A, ATP6V0D1, NDUFS1, PROSER1, DNAJC21, KRTAP19-3, MINDY2, ARHGEF7, HAO2, KRAS, SMARCA5, CPAMD8, ANKRD11,
NDUFA10, CNPY4, APC, SLC26A8, SLC3A2, GAS2L2, OR4N2, TBC1D3F, TRAF2, KMT2D, EIPR1, DLST, RELA, MXRA7, ERP44, PLEC, PIGH, FOSL1, RAB11A, SLC35G6, TIPRL, PIP5K1A, TAF6L, BRAT1, EP300,
NAGLU, PSAT1, CEP55, TEAD3, GPR137, ACACA, GAB1, MRPL22, H2BC10, ISYNA1, KRTAP5-9, PDCL, WBP1L, CLK2, UPF3A, SYNRG, SOS1, NDUFAF7, GOLGA6L6, HSPA13, FOXC2, MED16, FPGS, DROSHA, SPMAP1,
TCF7L2, MRM2, ARHGAP23, TAF5L, H2BC3, LST1, RAB7A, LINC02875, SOCS7, PPME1, PRAMEF5, PTPN1, INS, EGLN2, ZBTB7A, NXT1, COX6B1, CALN1, ATP5F1A, PRODH2, MSRB1, GOLGA6D, KRTAP9-2, ARF1, PARN,
HCRTR1, KRT18, AZIN1, PTDSS1, TTC7A, GPR61, RPL22L1, CYB5R4, DPPA2, NDUFC2, TGFBRAP1, NDUFB3, KEAP1, SNRPB2, ATIC, CCNC, GART, PLEKHN1, MEN1, UXS1, DNAJB6, CDH1, H4C12, PCDHA4, PARD6B,
PEF1, FLII, DDX19B, HMBS, TSSK4, LRWD1, PAICS, SLC7A1, RAD1, VPS26A, NDUFV2, SP2, GFPT1, STXBP3, CACNB1, GGNBP2, TIGD1, TADA2B, DHFR2, SLC39A10, SGPP1, RAB35, DUSP14, UMPS, PDE12,
DDX39B, SMG8, PGBDF, STK40, ANKRD52, UBE2C, ZKSCAN5, DIAPH3, RPUSD3, SPAG5, TADA1, OGDH, UQCR10, TRIM49C, CHTOP, COX10, RRAGC, BTF3, OR8A1, MARK2, SLC25A19, BHLHA15, AGO2, UNC80, MET,
CS, PCNX3, NDUFB2, TP53I3, TEPSIN, NDUFS8, MRPL24, FDX1, ARL5C, RBSN, PTCD1, KRTAP10-9, MARCHF5, MRPL46, ABCG1, HAPLN2, NDUFAF1, DPH2, SLC2A1, GRHL2, HNF1B, TAF13, KLHL10, GATAD2A, LTB4R2,
STAMBP, SLC25A22, CCDC106, MBLAC1, VPS4A, FOXRED1, FADD, ARID2, NDUFB9, ARMC6, LCMT1, USP35, FASN, ATP5PB, SLC4A7, MED23, SUPT20H, MED25, EED, GOLGA8N, COA6, JUP, STRA13, WDR48, ABT1,
NDUFB7, PSPC1, TYW1B, H2AC18, EFR3A, COX19, PDCD6IP, RFK, JUNB, TUBB4B, IPPK, LRCH4, TLCD1, ATP5PF, TBC1D29P, LIN52, SLC1A5, MGAT1, TAF12, VPS16, WDTC1, FECH, PPP2R2A, AHCYL1, MED24,
SOX9, MRPL1, GOLGA8R, RPUSD4, SERF2, ACOT12, EXOC2, CEP152, GAL3ST4, RHEB, ACD, PTMA, TYMS, PER2, RBM4, PPP1R1B, CBLN1, CYLD, AMD1, ADAR, XRCC1, NGDN, CCDC137, PCGF2, TEAD1,
VPS45, RBX1, SPACDR, SPTSSA, CAD, KRTAP9-4, C17orf58, DNAJA1, DND1, COX11, ANKIB1, NDUFS3, PPIAL4G, ARF6, OGFR, BCAN, GRK2, ADNP, RAB10, MINDY1, VPS8, IRF2BP2, NAMPT, TBC1D28, TEFM,
TRNP1, CCDC144A, TFAP4, SPDYE1, DNM1, STX4

Gene list: OE33
